VCP-NPL4-UFD1 AAA ATPase complex
Canis lupus familiaris, Gene Ontology annotations

A multiprotein ATPase complex required for the efficient dislocation of ER-lumenal degradation substrates, and their subsequent proteolysis by the proteasome. In budding yeast, this complex includes Cdc48p, Npl4p and Ufd1p proteins. In mammals, this complex includes a hexamer of VCP/p97 (a cytosolic ATPase) and trimers of each of its cofactors UFD1L and NPL4 (NPLOC4) (e.g. a 6:3:3 stoichiometry).

Identifier: GO:0034098
Synonyms: p97-Ufd1-Npl4 complex
Parent terms: is a membrane protein complex; is a endoplasmic reticulum protein-containing complex; part of endoplasmic reticulum membrane
Aspect: cellular component
Evidence codes: IBA biological aspect of ancestor; IEA electronic annotation

Genes annotated directly (2):
- FAF1 (Fas associated factor 1): part of, IEA
- FAF2 (Fas associated factor family member 2): part of, IEA

Genes annotated directly: part of, IBA; IEA (5):
UFD1, NPLOC4, VCP, AFG2B, RNF125
